Curated Gene Ontology annotations of one organism
Evidence codes: EXP inferred from experiment

anhydrotetracycline monooxygenase activity (molecular function, GO:0047670)
- oxyS (12-dehydrotetracycline 5-monooxygenase/anhydrotetracycline 6-monooxygenase): enables, EXP PMID:23621493

Organism: Streptomyces rimosus subsp. rimosus ATCC 10970
